Organism: Aspergillus nidulans FGSC A4
Source: Gene Ontology annotations
Aspect: molecular function
Evidence codes: IBA biological aspect of ancestor; IEA electronic annotation

Genes annotated directly (4):
- rcoA (protein rcoA): enables, IEA
- ANIA_01093 (dynamin-related GTPase MGM1): enables, IEA
- hsv2: enables, IBA
- atg18: enables, IBA

GO term: phosphatidylinositol-3,5-bisphosphate binding
Binding to phosphatidylinositol-3,5-bisphosphate, a derivative of phosphatidylinositol in which the inositol ring is phosphorylated at the 3' and 5' positions.
Identifier: GO:0080025
Synonyms: PtdIns(3,5)P2 binding
Parent terms: is a phosphatidylinositol phosphate binding; is a phosphatidylinositol bisphosphate binding
